Cell type: T cell, Choroid
Species: Homo sapiens
Database: CellMarker 2.0
Cell Ontology: CL:0000084
Papers: Single-cell transcriptomics of the human retinal pigment epithelium and choroid in health and macular degeneration. Proceedings of the National Academy of Sciences of the United States of America 2019 (PMID 31712411)
Tissue: Choroid
Condition: normal

Marker genes (1):
- CD2 (CD2 molecule): experiment (PMID 31712411)
